Gene set: Pneumocystosis
Species: Homo sapiens
Database: Enrichr library Rare Diseases GeneRIF Gene Lists
Set type: genes associated with a disease
Resource: https://www.ncbi.nlm.nih.gov/gene/about-generif

Genes (31):
- DHFR (dihydrofolate reductase)
- IL21R (interleukin 21 receptor)
- CD4 (CD4 molecule)
- CCRL2 (C-C motif chemokine receptor like 2)
- TNF (tumor necrosis factor)
- TGFB1 (transforming growth factor beta 1)
- CD40 (CD40 molecule)
- CXCL8 (C-X-C motif chemokine ligand 8)
- CYP2C19 (cytochrome P450 family 2 subfamily C member 19)
- PLAU (plasminogen activator, urokinase)
- LBP (lipopolysaccharide binding protein)
- HAMP (hepcidin antimicrobial peptide)
- MRC1 (mannose receptor C-type 1)
- RFXANK (regulatory factor X associated ankyrin containing protein)
- JAK3 (Janus kinase 3)
- CARD11 (caspase recruitment domain family member 11)
- HLA-DRB1 (major histocompatibility complex, class II, DR beta 1)
- HSPA1L (heat shock protein family A (Hsp70) member 1 like)
- CCR2 (C-C motif chemokine receptor 2)
- LTA (lymphotoxin alpha)
- ADAMTS13 (ADAM metallopeptidase with thrombospondin type 1 motif 13)
- CCR5 (C-C motif chemokine receptor 5)
- SFTPD (surfactant protein D)
- CD40LG (CD40 ligand)
- NAT2 (N-acetyltransferase 2)
- APOBEC3F (apolipoprotein B mRNA editing enzyme catalytic subunit 3F)
- CXCR6 (C-X-C motif chemokine receptor 6)
- RHOB (ras homolog family member B)
- FCGR2A (Fc gamma receptor IIa)
- SLC40A1 (solute carrier family 40 member 1)
- CDC42EP1 (CDC42 effector protein 1)
